Gene list: RPMI-8226
Species: Homo sapiens
Database: Enrichr library DepMap WG CRISPR Screens Broad CellLines 2019
Set type: genes whose CRISPR knockout reduces the fitness of a cancer cell line
Resource: https://depmap.org/

Genes (550):
ABCG1, ABT1, ACACA, ACD, ACSL3, ACTR3, ADNP, ADSS2, AHCYL1, AIF1, AIP, AKIRIN1, AKT2, ALG12, ALG3, ALG5, ALG6, ALG8, ALKBH1, ALX3, AMD1, ANKRD52, AP1G1, AP3B1, API5,
ARHGAP11A, ARHGAP45, ARID2, ARID3A, ARID3B, ARMH1, ARPC2, ARPP19, ASH2L, ASPM, ASS1, ATF7IP, ATIC, ATMIN, ATP1B3, ATP2C1, ATP5MC2, ATP5MG, ATXN7, ATXN7L3, AUP1, B3GNT1, B3GNT3, BAZ1B, BECN1,
BLTP2, BOD1L1, BRD2, BRD7, BRD8, BRIP1, BRMS1, BRPF1, BTAF1, BTF3, C11orf71, C16orf86, C19orf25, C1orf74, CA7, CAB39, CAD, CAND1, CARM1, CASC3, CBFB, CBLN1, CCDC144A, CCDC6, CCDC85B,
CCL26, CCNC, CCND2, CCR5, CCR8, CD2BP2, CDC25A, CDC42EP2, CDCA3, CDIN1, CDK13, CDK2AP2, CDK4, CDYL, CENPP, CEP135, CEP350, CEP55, CEP68, CEP97, CFAP57, CHKA, CHP1, CHUK, CIB4,
CIT, CITED2, CLDN19, CLDN7, CLK2, CMIP, COA5, COG7, COIL, COP1, COX10, COX11, COX16, COX19, COX4I1, COX6B1, CPAP, CS, CSPG5, CTC1, CTDSPL2, CUL7, CYB5B, CYP4F2, DAGLA,
DAPK2, DARS2, DAXX, DAZAP1, DCPS, DDA1, DDI2, DDRGK1, DDX39B, DERL1, DERL2, DET1, DHRS7B, DLST, DNAJA1, DNMT1, DOLPP1, DOT1L, DPF2, DPH2, DPM1, DPM3, DPPA5, DROSHA, DUSP22,
DYRK1A, E2F4, EAF2, EAPP, EED, EEF1E1, EFR3A, EGLN2, EHBP1L1, EHMT2, EIF3J, EIF4E2, EIF5AL1, ELAVL1, ELOA, ELOF1, EMC2, EMC6, EMSY, EP300, EPC1, EPC2, EXOC2, EXT1, EXT2,
FABP5, FADD, FADS2, FANCF, FANCM, FAR1, FASN, FBXL14, FBXO11, FBXO28, FBXO42, FBXW11, FBXW12, FDFT1, FEM1B, FGD5, FLCN, FLI1, FLVCR1, FOXM1, FPGS, FTH1, FUBP1, GABPB2, GART,
GATAD2B, GATC, GCLC, GDI2, GFPT1, GID4, GLRX3, GLS, GNG3, GNPNAT1, GOLGA6L10, GOLGA8N, GPATCH1, GPI, GPR137, GPR137C, GPR179, GSS, GSTP1, GTF2H2, GTF2I, H1-4, H2AC14, H2BC12, H2BC15,
H2BC18, H2BC21, H4C12, HAX1, HDAC1, HIF1AN, HK2, HNRNPA1L2, HS6ST1, HSD11B2, HSPA8, ID2, IFNLR1, IGFBP6, IKBKB, IPO5, IPPK, IRF2, IRF2BP2, IRF2BPL, IRF4, IRS2, ITIH4, ITPK1, KCTD10,
KDF1, KHDC4, KHSRP, KIAA1143, KIF22, KLF10, KLHL40, KMT2A, KMT2C, KMT5A, KPNA6, KRAS, KRT79, KRTAP10-9, KRTAP19-3, KRTAP4-7, KRTAP4-8, KRTAP5-9, KRTCAP2, KXD1, LAMTOR1, LDB1, LIAS, LPCAT3, LRP4,
LRP8, LRRC32, LRRC75A, LUC7L2, LYZL4, MAF, MAP1LC3B, MAP3K7, MAPK6, MAPKAPK5, MARCHF5, MARCHF6, MBNL1, MCRS1, MED15, MED23, MED24, MED31, MEF2C, MEF2D, MEN1, MERTK, MEX3A, MICB, MINDY1,
MOGS, MOK, MPC2, MPDU1, MRPL37, MRPS2, MRPS28, MT1A, MT1F, MT1G, MT1H, MT1X, MT2A, MTA2, MTCH2, MTF1, MTHFD1, MTRNR2L1, MUS81, MYB, MYCBP, MYL6B, MYO9B, MYT1L, NAGLU,
NAMPT, NCLN, NCOA4, NCOA5, NCOR1, NCR3LG1, NDUFB9, NDUFS3, NEMF, NFKB1, NFKB2, NGDN, NGLY1, NIPBL, NMNAT1, NOSIP, NPM3, NUFIP1, NUFIP2, NUP58, OGDH, OGFOD1, OR2T33, OR6C6, OST4,
OXSR1, PABIR1, PACSIN3, PAICS, PAPOLA, PAPSS1, PARN, PAXIP1, PBRM1, PCGF1, PCGF5, PCYT2, PDCD6IP, PDHB, PET100, PEX1, PEX14, PEX6, PFAS, PGLS, PGM3, PGP, PHAF1, PHC1, PIP5K1A,
PLEKHN1, PMM2, PNRC2, POC1A, POLR1G, PPCDC, PPP4R3A, PRAMEF5, PRKCE, PRKD2, PRPF39, PRSS50, PSAT1, PSME3, PTAR1, PTMA, PTP4A2, RAB10, RAB11A, RAB18, RAB42, RANBP1, RBSN, RCOR2, REEP1,
RELA, RELB, RFC1, RFFL, RFK, RHEB, RHOA, RNASE13, RNASEH2A, RND1, RNF31, RPIA, RPL13A, RRAGA, RRAGC, SAP130, SCAF4, SCAF8, SCNM1, SEL1L, SEPTIN14, SFTA2, SHE, SHISA5, SHMT1,
SHOC2, SLBP, SLC25A1, SLC25A22, SLC25A38, SLC2A1, SLC33A1, SLC35B2, SLC35G3, SLC35G6, SLC39A10, SLC3A2, SLC4A5, SLC4A7, SLC5A6, SLC7A1, SLMAP, SMARCA5, SMG8, SMG9, SNAP29, SNRPA, SNX32, SOS1, SOX15,
SP1, SP2, SP5, SPI1, SPTSSA, STAMBP, STN1, STT3A, SUDS3, SULT1A1, SUPT20H, SUPT7L, SUZ12, SV2A, TADA1, TADA2B, TAF12, TAF13, TAF5L, TAF6L, TEF, TEFM, TFAP4, TGFBRAP1, TIGD1,
TLCD1, TMED10, TMEM167A, TMEM208, TMEM240, TMEM41B, TMEM82, TMEM87A, TMEM97, TMT1A, TOR1AIP2, TOX4, TP53BP1, TRIM28, TRIM9, TRMT61A, TRNP1, TSC22D2, TSLIG1, TUBA1A, TUBD1, TUSC2, TVP23C, TWF1, TYMS,
TYW1B, UBALD1, UBE2G2, UBE4B, UFSP2, UGP2, UMPS, UPF3A, UQCR10, USE1, USP19, USP22, USP4, UXS1, VAPA, VPS36, VPS39, VPS54, WARS2, WASF2, WASHC3, WASHC5, WBP1L, WDR48, WDR59,
WDR83, WDR83OS, WDTC1, WRAP53, XRCC1, XYLT2, YAF2, YBX3, YJEFN3, YLPM1, YME1L1, YTHDF2, ZBTB7B, ZC3H11A, ZC3H13, ZC3H4, ZC3HC1, ZEB1, ZER1, ZFP36L2, ZNF335, ZNF511, ZNF592, ZNF622, ZNF638
